ZSCAN23 (zinc finger and SCAN domain containing 23)
Homo sapiens, ChEA3 tissue library, osteoblast

Content: genes co-expressed with the factor in samples of this tissue

Co-expressed genes (300):
FRS2, SHPRH, DENND4C, BLTP1, XRN1, PALS2, ATM, N4BP2, BRWD1, ZNF772, UBR5, DSE, ATG2B, ZNF436, AC092881.1, ZNF484, ACAP2, ZBED6, CPLANE1, USP34, ZNF510, TCP11L2, SNX13, ANKRD36, SMAD4,
BICC1, RP11-484L7.2, VPS13D, ANKRD36C, JMY, KRABD2, RB1CC1, APPBP2, SPG11, DMXL1, TECRL, POFUT3, KANSL1L, SETX, AC000367.1, ZYG11B, ZSCAN31, PIKFYVE, HECTD1, LRBA, ZBTB37, HERC1, DST, ARHGAP12, SLC30A7,
RNF169, ZNF776, PARGP1, TBL1XR1, BNC2, HIPK3, VPS50, ZNF805, FBXL4, ERCC6L2, KDM5A, CAND1, ATAD2B, RP11-317B17.4, CEP85L, KMT2C, ZNF573, BIRC6, TTC34, TIGD1, GCSAML, SCYL3, KIF27, WASHC4, MED13,
ANGEL2, MKLN1, NBAS, KIAA0825, PAPOLG, TRPM7, TNKS, KLHL11, HSPD1P11, MIER1, TOGARAM1, ZBTB20, ZBTB44, MIB1, UBR2, ZNF780B, RBM12B, UBE4A, GXYLT2, ZNF782, ATL3, ELF2, ZZZ3, RIMKLBP2, TRIM13,
VPS13C, EXOC4, CSPG4P11, USP9X, CFL1P1, CENPC, CSNK1A1, PRDM5, SMG1P1, ADGB, ECPAS, BAZ2B, ZNF417, ZNF808, ZNF652, TTN, FMO5, TRAPPC8, SMG1P3, ZNF624, ARHGEF12, ATF2, ZNF221, PGBD2, ZNF717,
SMG1, TDRD3, ZNF638, PCM1, GGNBP1, LRIG2, TRIM2, ICA1L, EPS15, HECA, KLHL24, ZMYM2, ZNF141, PTEN, ANKRD36B, ZNF658, ZNF623, UBXN7, BTBD8, NCOA2, AP000769.1, VPS13B, STX17, DOP1A, CEP350,
RESF1, ZSCAN12, MGA, ZNF91, B3GAT1, ZC3H11A, S100PBP, DUTP7, RP11-274B21.1, DYRK1A, SMAD5, TULP4, RPS4XP5, SHOC1, JMJD1C, NOTCH2, SP3, EML4, DYNC2H1, ZBTB41, TBC1D5, TRIM33, GPC6, OTULIN, MCM9,
RALGAPA1, TEX35, BMS1P2, CDH11, ZFX, SLCO4C1, ZNF148, USP45, RP11-453N18.1, DCDC2B, CREBRF, RBMS3, SBF2, UHRF2P1, TMEM135, EYA1, SOX4, ZNF451, RP11-176H8.1, ASB8, DPY19L1P2, CACUL1, HAPSTR1, TRIM17, PYGO1,
ATF7IP, MYCBP2, FBXO25, ANKAR, FAM185A, DPY19L1P1, POU2F1, MARCKS, INVS, DSEL, EPM2AIP1, PHF3, CEP162, CEP192, ZNF236, USP24, TBC1D12, OMG, CCDC171, ZSCAN20, CCDC7, ANKRD10, HSPE1P26, CHD9, DENND1B,
SNX14, SNRK, TAS2R30, RP11-124L9.1, IL7, PHB1P6, RP11-64D22.1, BBS9, ZNF460, AASDH, SWT1, FBXW7, SPIN1, DNAJC13, RPL21P23, RP11-272L13.4, ARIH1, TTBK2, HSBP1P1, CTD-2008O4.1, USP22, GDAP2, RP11-277I20.2, RP4-777G9.1, ZBTB33,
STON2, H4C4, TENM4, HLA-Z, EPC1, FSBP, RP11-410C4.2, ELOBP4, VNN3P, KCNJ13, TNPO1P1, HELZ, ZNF490, ELK4, RAB37, LINS1, H2AC15, RPS16P5, NFU1P2, MAPK9, ZNF836, TRAPPC2P2, DNAH7, CHCHD4P5, ILF2P1,
THADA, ZBTB10, PHB1P2, POU5F2, HLA-DPB2, RP11-2J18.1, CYSLTR2, CFL1P3, MED13L, RP11-3K24.3, TAS2R9, MPDZ, STXBP4, TMEM64, MACF1, RPS3AP42, CYP46A1, AP000857.2, FAM151B, ARID2, AC004945.1, SLC25A47P1, APOBEC4, FBXO21, AC005086.3
